# neurotransmitter transport

Organism: Candida albicans SC5314
Source: Gene Ontology annotations
Aspect: biological process
Evidence codes: ISS sequence or structural similarity

The directed movement of a neurotransmitter into, out of or within a cell, or between cells, by means of some agent such as a transporter or pore. Neurotransmitters are any chemical substance that is capable of transmitting (or inhibiting the transmission of) a nerve impulse from a neuron to another cell.

Genes annotated directly (1):
- CAALFM_C701510WA (uncharacterized protein): acts upstream of or within, ISS PMID:19055746

Identifier: GO:0006836
Parent terms: is a transport
